fatty acid ligase activity
Gallus gallus, Gene Ontology annotations

Catalysis of the ligation of a fatty acid to an acceptor, coupled to the hydrolysis of ATP.

Identifier: GO:0015645
Synonyms: fatty-acid ligase activity
Parent terms: is a acid-thiol ligase activity; is a ATP-dependent activity
Child terms with annotated genes: fatty acid-CoA ligase activity (21)
Aspect: molecular function
Evidence codes: IBA biological aspect of ancestor; IEA electronic annotation

Genes annotated directly (3):
- ACSM5 (acyl-CoA synthetase medium-chain family member 5): enables, IBA
- ACSM4 (acyl-CoA synthetase medium-chain family member 4): enables, IBA
- ACSM3 (acyl-CoA synthetase medium-chain family member 3): enables, IBA; IEA

Further genes annotated to more specific terms (18):
ACSF3 ACSL4 SLC27A4 ACSBG1 A0A8V1AE78 SLC27A1 ACSS2 ACSL3 ACSS3 ACSF2 ACSS1A ACSBG2 ACSL6 ACSL5 SLC27A6 ACSL1 SLC27A2 ACSS1B
